# pip2

Organism: Homo sapiens
Source: Harmonizome dataset GeneRIF Biological Term Annotations
Set type: biological term
Association: gene-biological term associations from literature-supported statements describing functions of genes
Measurement: association by literature curation

Genes (51):
- ABCC8 (ATP binding cassette subfamily C member 8)
- ACTB (actin beta)
- AKT1 (AKT serine/threonine kinase 1)
- ARF6 (ARF GTPase 6)
- ARRB1 (arrestin beta 1)
- CFL1 (cofilin 1)
- DGKE (diacylglycerol kinase epsilon)
- DGKQ (diacylglycerol kinase theta)
- DGKZ (diacylglycerol kinase zeta)
- EGFR (epidermal growth factor receptor)
- EPB41 (erythrocyte membrane protein band 4.1)
- EZR (ezrin)
- GSN (gelsolin)
- KCNE1 (potassium voltage-gated channel subfamily E regulatory subunit 1)
- KCNH2 (potassium voltage-gated channel subfamily H member 2)
- KCNJ11 (potassium inwardly rectifying channel subfamily J member 11)
- KCNJ2 (potassium inwardly rectifying channel subfamily J member 2)
- KCNQ1 (potassium voltage-gated channel subfamily Q member 1)
- KCNQ2 (potassium voltage-gated channel subfamily Q member 2)
- MAGI2 (membrane associated guanylate kinase, WW and PDZ domain containing 2)
- MARCKS (myristoylated alanine rich protein kinase C substrate)
- MSN (moesin)
- MYD88 (MYD88 innate immune signal transduction adaptor)
- OCRL (OCRL inositol polyphosphate-5-phosphatase)
- P2RX7 (purinergic receptor P2X 7)
- PIK3CA (phosphatidylinositol-4,5-bisphosphate 3-kinase catalytic subunit alpha)
- PIP5K1A (phosphatidylinositol-4-phosphate 5-kinase type 1 alpha)
- PIP5K1C (phosphatidylinositol-4-phosphate 5-kinase type 1 gamma)
- PITPNM1 (phosphatidylinositol transfer protein membrane associated 1)
- PLA2G4A (phospholipase A2 group IVA)
- PLCB1 (phospholipase C beta 1)
- PLCD1 (phospholipase C delta 1)
- PLCZ1 (phospholipase C zeta 1)
- PLD2 (phospholipase D2)
- POLK (DNA polymerase kappa)
- PTEN (phosphatase and tensin homolog)
- PTH1R (parathyroid hormone 1 receptor)
- SCAMP2 (secretory carrier membrane protein 2)
- STX1A (syntaxin 1A)
- TIRAP (TIR domain containing adaptor protein)
- TLR4 (toll like receptor 4)
- TRPC5 (transient receptor potential cation channel subfamily C member 5)
- TRPM4 (transient receptor potential cation channel subfamily M member 4)
- TRPM6 (transient receptor potential cation channel subfamily M member 6)
- TRPM8 (transient receptor potential cation channel subfamily M member 8)
- TRPV2 (transient receptor potential cation channel subfamily V member 2)
- UBTF (upstream binding transcription factor)
- VAMP2 (vesicle associated membrane protein 2)
- VCL (vinculin)
- VWF (von Willebrand factor)
- WNK1 (WNK lysine deficient protein kinase 1)
